ITM2B
Homo sapiens, miEAA, NPInter mature

microRNAs (248):
hsa-miR-146a-3p, hsa-miR-3164, hsa-miR-1178-3p, hsa-miR-578, hsa-miR-1284, hsa-miR-3118, hsa-miR-576-3p, hsa-miR-30d-3p, hsa-miR-133a-3p, hsa-miR-7-2-3p, hsa-miR-532-3p, hsa-miR-4274, hsa-miR-513c-5p, hsa-miR-183-3p, hsa-miR-605-5p, hsa-miR-892c-3p, hsa-miR-140-3p, hsa-miR-217-5p, hsa-miR-921, hsa-miR-491-3p, hsa-miR-509-3p, hsa-miR-409-5p, hsa-miR-592, hsa-miR-526a-5p, hsa-miR-542-3p,
hsa-miR-10a-3p, hsa-miR-198, hsa-miR-519a-3p, hsa-miR-4307, hsa-miR-100-5p, hsa-miR-33a-3p, hsa-miR-4291, hsa-miR-557, hsa-miR-429, hsa-miR-153-3p, hsa-miR-526b-3p, hsa-miR-421, hsa-miR-29b-1-5p, hsa-miR-25-3p, hsa-miR-141-3p, hsa-miR-302a-3p, hsa-miR-136-3p, hsa-miR-3165, hsa-miR-661, hsa-miR-668-3p, hsa-miR-548w, hsa-miR-1208, hsa-miR-519b-3p, hsa-miR-641, hsa-miR-489-3p,
hsa-miR-4676-3p, hsa-miR-205-3p, hsa-miR-3180-3p, hsa-miR-628-3p, hsa-miR-137-3p, hsa-miR-507, hsa-miR-30e-3p, hsa-miR-577, hsa-miR-1283, hsa-miR-1185-5p, hsa-miR-875-3p, hsa-miR-758-3p, hsa-miR-32-3p, hsa-miR-194-5p, hsa-miR-936, hsa-miR-600, hsa-miR-539-5p, hsa-miR-1271-5p, hsa-miR-186-3p, hsa-miR-548a-5p, hsa-miR-2054, hsa-miR-891b, hsa-miR-190b-5p, hsa-miR-92a-2-5p, hsa-miR-216b-5p,
hsa-miR-519c-3p, hsa-miR-24-2-5p, hsa-miR-380-3p, hsa-miR-224-3p, hsa-miR-106b-3p, hsa-miR-105-3p, hsa-miR-425-3p, hsa-miR-3146, hsa-miR-142-3p, hsa-miR-516a-3p, hsa-miR-607, hsa-miR-520c-3p, hsa-miR-3190-5p, hsa-miR-4263, hsa-miR-802, hsa-miR-197-3p, hsa-miR-548c-3p, hsa-miR-656-3p, hsa-miR-4317, hsa-miR-670-5p, hsa-miR-200c-3p, hsa-miR-545-3p, hsa-miR-569, hsa-miR-548i, hsa-miR-570-3p,
hsa-miR-623, hsa-miR-888-3p, hsa-miR-3125, hsa-miR-26b-3p, hsa-miR-586, hsa-miR-3115, hsa-miR-28-3p, hsa-miR-518c-3p, hsa-miR-133b, hsa-miR-300, hsa-miR-4272, hsa-miR-3201, hsa-miR-518d-3p, hsa-miR-3160-3p, hsa-miR-1303, hsa-miR-543, hsa-miR-154-3p, hsa-miR-340-3p, hsa-miR-508-3p, hsa-miR-16-2-3p, hsa-miR-524-3p, hsa-miR-590-3p, hsa-miR-3130-3p, hsa-miR-935, hsa-miR-602,
hsa-miR-139-3p, hsa-miR-2113, hsa-miR-1298-5p, hsa-miR-30b-3p, hsa-miR-190a-5p, hsa-miR-767-3p, hsa-miR-21-3p, hsa-miR-92a-1-5p, hsa-miR-3170, hsa-miR-3145-3p, hsa-miR-582-3p, hsa-miR-3121-3p, hsa-miR-523-3p, hsa-miR-29a-3p, hsa-miR-200b-3p, hsa-miR-518f-3p, hsa-miR-548u, hsa-miR-3163, hsa-miR-15b-3p, hsa-miR-2053, hsa-miR-4318, hsa-miR-520d-3p, hsa-miR-522-3p, hsa-miR-514a-3p, hsa-miR-18a-3p,
hsa-miR-218-2-3p, hsa-miR-2116-3p, hsa-miR-549a-3p, hsa-miR-30a-3p, hsa-miR-513b-5p, hsa-miR-655-3p, hsa-miR-617, hsa-miR-6088, hsa-miR-499a-3p, hsa-miR-181a-2-3p, hsa-miR-1236-3p, hsa-miR-556-3p, hsa-miR-448, hsa-miR-516b-3p, hsa-miR-23b-3p, hsa-miR-384, hsa-miR-4282, hsa-miR-1246, hsa-miR-200a-3p, hsa-miR-495-3p, hsa-miR-943, hsa-miR-34c-3p, hsa-miR-4770, hsa-miR-409-3p, hsa-miR-3135a,
hsa-miR-517-5p, hsa-miR-485-3p, hsa-miR-514b-3p, hsa-miR-518e-3p, hsa-miR-3151-5p, hsa-miR-513a-3p, hsa-miR-3133, hsa-miR-1297, hsa-miR-587, hsa-miR-651-5p, hsa-miR-101-3p, hsa-miR-487a-3p, hsa-miR-7-1-3p, hsa-miR-525-3p, hsa-miR-944, hsa-miR-214-3p, hsa-miR-320b, hsa-miR-130a-3p, hsa-miR-654-3p, hsa-miR-29b-2-5p, hsa-miR-541-3p, hsa-miR-629-3p, hsa-miR-367-3p, hsa-miR-633, hsa-miR-761,
hsa-miR-942-5p, hsa-miR-3120-3p, hsa-miR-3173-3p, hsa-miR-548b-3p, hsa-miR-24-1-5p, hsa-miR-219a-2-3p, hsa-miR-548j-5p, hsa-miR-18b-3p, hsa-miR-3148, hsa-miR-125b-2-3p, hsa-miR-143-3p, hsa-miR-548h-5p, hsa-miR-494-3p, hsa-miR-624-3p, hsa-miR-892a, hsa-miR-92b-3p, hsa-miR-138-2-3p, hsa-miR-34b-3p, hsa-miR-323a-3p, hsa-miR-381-3p, hsa-miR-548d-3p, hsa-miR-363-3p, hsa-miR-584-5p, hsa-miR-509-3-5p, hsa-miR-877-3p,
hsa-miR-452-3p, hsa-miR-488-3p, hsa-miR-125b-1-3p, hsa-miR-126-3p, hsa-miR-1251-5p, hsa-miR-144-3p, hsa-miR-26a-2-3p, hsa-miR-195-3p, hsa-miR-2052, hsa-miR-2117, hsa-miR-155-3p, hsa-miR-3153, hsa-miR-551b-3p, hsa-miR-675-3p, hsa-miR-922, hsa-miR-3143, hsa-miR-548l, hsa-miR-520a-3p, hsa-miR-30c-1-3p, hsa-miR-96-3p, hsa-miR-5688, hsa-miR-23a-3p, hsa-miR-548m
